# isolated hyperchlorhidrosis

Organism: Xenopus tropicalis
Source: Alliance of Genome Resources disease annotations
Evidence codes: IEA electronic annotation

A skin disease characterized by excessive loss of salt in sweat resulting in low levels of salt in the blood in the absence of other symptoms that has material basis in homozygous or compound heterozygous mutation in the CA12 gene on chromosome 15q22.2.

Associated genes (1):
- ca12 (carbonic anhydrase XII): implicated via orthology, IEA based on CA12 (Hsa)

Identifier: DOID:0111371
Synonyms: CA12-RELATED CONDITION; carbonic anhydrase XII deficiency; HYCHL
Parent terms: is a autosomal recessive disease; is a inherited metabolic disorder; is a Hyperhidrosis
